# TCF7L2

Organism: Homo sapiens
Source: miEAA, NPInter mature

microRNAs (144):
hsa-miR-493-3p, hsa-miR-302a-3p, hsa-miR-1237-3p, hsa-miR-548a-3p, hsa-miR-4279, hsa-miR-924, hsa-miR-374a-3p, hsa-miR-23b-3p, hsa-miR-548n, hsa-miR-939-5p, hsa-miR-643, hsa-miR-511-5p, hsa-miR-629-3p, hsa-miR-590-3p, hsa-miR-99b-3p, hsa-miR-23a-3p, hsa-miR-3148, hsa-miR-22-3p, hsa-miR-548w, hsa-miR-7-2-3p, hsa-miR-382-3p, hsa-miR-1323, hsa-miR-489-3p, hsa-miR-548o-3p, hsa-miR-519e-3p,
hsa-miR-381-3p, hsa-miR-302c-3p, hsa-miR-1827, hsa-miR-410-3p, hsa-miR-324-3p, hsa-miR-548c-3p, hsa-miR-130a-3p, hsa-miR-516b-3p, hsa-miR-92a-2-5p, hsa-miR-27b-3p, hsa-miR-521, hsa-miR-559, hsa-miR-373-3p, hsa-miR-21-3p, hsa-miR-541-3p, hsa-miR-548i, hsa-miR-1275, hsa-miR-1264, hsa-miR-3119, hsa-miR-30e-3p, hsa-miR-149-3p, hsa-miR-802, hsa-miR-129-2-3p, hsa-miR-302f, hsa-miR-628-3p,
hsa-miR-379-3p, hsa-miR-520f-3p, hsa-miR-125b-2-3p, hsa-miR-342-3p, hsa-miR-3200-3p, hsa-miR-449b-3p, hsa-miR-300, hsa-miR-3149, hsa-miR-2110, hsa-miR-193b-3p, hsa-miR-548d-3p, hsa-miR-570-3p, hsa-miR-136-3p, hsa-miR-3143, hsa-miR-34a-3p, hsa-miR-3164, hsa-miR-3130-3p, hsa-miR-34c-3p, hsa-miR-508-3p, hsa-miR-3185, hsa-miR-297, hsa-miR-2115-3p, hsa-miR-378c, hsa-miR-520d-3p, hsa-miR-520c-3p,
hsa-miR-3133, hsa-miR-655-3p, hsa-miR-654-3p, hsa-miR-105-3p, hsa-miR-486-3p, hsa-miR-4271, hsa-miR-18a-3p, hsa-miR-99a-3p, hsa-miR-1322, hsa-miR-4264, hsa-miR-622, hsa-miR-548x-3p, hsa-miR-3153, hsa-miR-548a-5p, hsa-miR-155-3p, hsa-miR-1284, hsa-miR-548h-5p, hsa-miR-18b-3p, hsa-miR-657, hsa-miR-571, hsa-miR-338-3p, hsa-miR-625-3p, hsa-miR-29b-1-5p, hsa-miR-369-3p, hsa-miR-1283,
hsa-miR-374c-5p, hsa-miR-495-3p, hsa-miR-613, hsa-miR-422a, hsa-miR-137-3p, hsa-miR-548t-5p, hsa-miR-30b-3p, hsa-miR-4307, hsa-miR-1-3p, hsa-miR-183-3p, hsa-miR-920, hsa-miR-340-3p, hsa-miR-501-3p, hsa-miR-206, hsa-miR-30a-3p, hsa-miR-548f-3p, hsa-miR-4261, hsa-miR-608, hsa-miR-30d-3p, hsa-miR-556-3p, hsa-miR-219a-1-3p, hsa-miR-494-3p, hsa-miR-412-3p, hsa-miR-4312, hsa-miR-4289,
hsa-miR-515-3p, hsa-miR-548j-5p, hsa-miR-3140-3p, hsa-miR-548e-3p, hsa-miR-377-3p, hsa-miR-204-5p, hsa-miR-485-3p, hsa-miR-499a-3p, hsa-miR-491-3p, hsa-miR-548b-3p, hsa-miR-466, hsa-miR-193a-3p, hsa-miR-3182, hsa-miR-4300, hsa-miR-3121-3p, hsa-miR-211-5p, hsa-miR-624-3p, hsa-miR-1976, hsa-miR-30c-1-3p
